Organism: Homo sapiens
Source: miEAA, NPInter mature

microRNAs (6):
- hsa-miR-149-3p
- hsa-miR-181b-3p
- hsa-miR-186-3p
- hsa-miR-299-3p
- hsa-miR-4262
- hsa-miR-670-5p

microRNA set: FPGS
